# ERBB2 (erb-b2 receptor tyrosine kinase 2)

Organism: Homo sapiens
Source: KEA3, PIPs library
Content: binding partners predicted by PIPs

Interacting proteins (131):
ABL1, AGTR1, AMBP, ANXA1, AREG, ASGR1, AXL, B2M, BCAN, BTC, C1QA, CALM2, CASP1, CAV1, CBL, CBLB, CBLC, CD160, CD37, CD44, CD82, CDC25A, CEACAM1, CEL, CFH,
CSF1R, CTTN, DCC, DCN, DNM2, DSG2, EGF, EGFR, EPHA2, EPS15, EPYC, ERBB3, ERBB4, EREG, ESR1, EZR, F12, FER, FGR, FRS2, FYN, GAB1, GNAI2, GRB10, GRB14,
GRB2, GRB7, H3-4, HBEGF, HGS, HP, IGHE, IKBKB, IL31RA, IL6ST, ILK, INSR, JAK2, KCNIP3, KIT, KRT18, KRT8, LYN, MAP4K1, MDN1, MERTK, MET, MSN, MST1R, NCK1,
NCK2, PARD6A, PCDH7, PDGFRB, PDIA6, PIK3R2, PLAUR, PLD1, PLD2, PLSCR1, PRKCA, PRKCQ, PRKD1, PROZ, PTK2, PTK2B, PTK6, PTPN1, PTPN2, PTPN6, PTPRJ, PTPRS, RASA1, RET, RIPK1,
ROBO1, SERPINI1, SH3KBP1, SHC2, SHC3, SOCS1, SOCS3, SOS1, SPOCK2, SRC, STAM2, STAT1, STAT3, STAT5A, STAT5B, STK39, SYK, TEC, TFRC, TGFA, TNC, TNS1, TRPV2, TSPAN9, TXK,
VAV1, VAV3, WAS, WASL, YLPM1, ZAP70
